# proline dehydrogenase activity

Organism: Gallus gallus
Source: Gene Ontology annotations
Aspect: molecular function
Evidence codes: IBA biological aspect of ancestor; IEA electronic annotation

Catalysis of the reaction: L-proline + a quinone = (S)-1-pyrroline-5-carboxylate + a quinol + H+.

Genes annotated directly (2):
- PRODH2 (proline dehydrogenase 2): enables, IEA
- PRODH (proline dehydrogenase 1): enables, IEA; IBA

Identifier: GO:0004657
Synonyms: proline oxidase activity
Parent terms: is a oxidoreductase activity, acting on the CH-NH group of donors, quinone or similar compound as acceptor
